microRNA set: oocyte maturation
Species: Homo sapiens
Database: miEAA, miRPathDB GO Biological process mature

microRNAs (4):
hsa-miR-590-5p, hsa-miR-4791, hsa-miR-3201, hsa-miR-3927-5p
